microRNA set: RP11-745O10.2
Species: Homo sapiens
Database: miEAA, NPInter mature

microRNAs (1):
hsa-miR-106a-3p
